Organism: Homo sapiens
Source: Gene Ontology annotations
Aspect: biological process
Evidence codes: IBA biological aspect of ancestor; IDA direct assay; IEA electronic annotation

Genes annotated directly (7):
- ELOVL1: involved in, IDA PMID:20166112; IBA; IEA
- ELOVL2: involved in, IBA
- ELOVL3: involved in, IDA PMID:20937905; IBA; IEA
- ELOVL4: involved in, IBA
- ELOVL5: involved in, IDA PMID:20427700; IBA; IEA
- ELOVL6: involved in, IBA; IEA
- ELOVL7: involved in, IBA; IEA

GO term: fatty acid elongation, monounsaturated fatty acid
Elongation of a fatty acid chain into which one C-C double bond has been introduced.
Identifier: GO:0034625
Parent terms: is a fatty acid elongation, unsaturated fatty acid
